ZFP69 (ZFP69 zinc finger protein)
Homo sapiens, ChEA3 tissue library, urinary

Content: genes co-expressed with the factor in samples of this tissue

Co-expressed genes (300):
BTBD8, LRRC39, METTL18, C1GALT1C1L, TIGD4, RP11-390G14.1, AC021106.1, PFN4, EFCAB7, LRRIQ3, KLHL2P1, RP11-366M4.11, ASTE1, MTIF2, RBM45, CBX5P1, LYG2, RP11-334A14.2, RP4-657E11.10, GDI2P2, RP11-568G11.4, AC108868.3, DPRXP1, FCF1P2, RP11-382D8.3,
MORF4L1P1, RP11-453E17.4, SERBP1P5, RP11-392O18.2, RP11-311B14.1, NDUFB4P1, MTND4P23, NPM1P39, NPY5R, AC019097.7, HSPA8P19, RP4-700A9.1, HSPE1P13, MTND2P23, MTND5P25, AC009302.2, RP11-529H22.1, MTND5P16, ELOCP19, PHOSPHO2, ZBTB49, MTCO1P46, AC019070.1, FCF1P7, RP11-142L1.3,
YBX1P3, HNRNPDLP2, RP11-690I21.1, TSACC, TBCAP3, RP11-157F20.1, AC008074.5, RP11-420C9.1, EEF1B2P7, RP1-206D15.5, GTF2A1L, RP11-568K15.2, AC066615.1, AC074367.1, AC140076.1, CALR4P, TSLIG2, TRIM60P14, RP11-731J8.1, AC069063.2, MTND2P14, PTPN2P1, TMPRSS11CP, RP4-635A23.4, GMCL1P2,
RP11-341N2.5, RP11-55C6.1, TRMT1L, LAMTOR5P1, RP11-580P21.1, NAP1L4P1, PTTG2, RP11-50D9.4, GAPDHP49, NDUFAF4P4, PABPC1P7, VPS26AP1, RPL17P17, FTH1P20, DNAI3, COPS8P2, RPL21P32, RP11-365D23.4, RP11-272L13.4, RP11-177C12.1, VPS26BP1, BBS7, RP11-330C7.3, DUTP1, RPSAP16,
AC016577.1, PPP1R8P1, RP11-386I14.3, RP11-562I5.1, CETN4P, RPL18AP7, CIR1P2, TXNP6, HMGN1P8, EIF2S2P5, TRMT10A, RP11-134N8.2, GAPDHP27, PP2D1, RP11-537I16.2, HSPA8P18, RPS24P8, AC097721.1, PDC, APOBEC4, RP11-206F17.2, HNRNPA1P66, RP11-739N20.3, RP11-201O14.1, RPL31P20,
MTND3P10, AGGF1P3, AC018463.4, RP11-225N10.3, AURKAP1, RP11-588L15.1, AC006335.11, C3orf49, ATP6V0E1P2, NPM1P41, RP11-384A12.1, MTATP8P1, STX19, PTGES3P2, NIF3L1, SNX5P1, RXFP1, ZNF501, TPM3P7, AC006994.1, EEF1B2P8, RP11-537E18.1, RP11-592P9.3, RP11-641C17.2, MIX23P3,
FCF1P8, RP11-767N6.2, GAPDHP39, AC007919.19, RPL21P23, AC068724.1, RP11-1008M1.1, RPL23AP30, HSPE1P19, MTND4P26, HSPE1P25, RP11-378J18.6, RP11-359I18.1, RP11-231E6.3, AC006994.3, AC006427.2, RPL6P2, RAD51AP1P1, BANF1P4, RP11-216N14.7, RPL7P17, AC104058.1, AC018892.3, AC007256.5, RP11-551G24.2,
EEF1A1P32, MRPS18AP1, AGGF1P10, COX6CP13, CFAP276, LRRC66, RP11-488L18.6, RPL12P20, ARV1, RP5-966M1.7, SETP12, NPM1P29, ATP6V1E2, TAFA1, AC016909.2, HTR5BP, RP11-360D2.2, AC090960.1, RP11-315D13.1, RP11-430L17.1, HMGB3P9, SUMO1P2, RP11-641C17.4, ALLC, GBP7,
RP11-296O14.2, HELQ, RPS26P15, MTATP6P22, CH17-13I23.1, RP11-343H5.4, TRIM42, MTAPP2, UBE2V1P2, TTC32, GAPDHP32, AC073069.2, TSEN15P2, PABPC1P1, RP11-814E24.3, RWDD3, RP11-182I10.2, RP11-293K19.1, RP11-478C1.8, PJVK, SETP10, RP5-864K19.6, RP5-837O21.2, GS1-304P7.2, MSTN,
TBCAP2, TRMT61B, WDR82P1, MICOS10P4, NBPF2P, SOHLH2, RP11-775J23.2, RP11-182I10.1, AC104651.3, EIF2S2P2, AL365181.1, FAM204BP, TXNRD3, PLSCR2, MTND4LP13, RP11-301G23.1, MTND1P34, RP11-624D20.1, AC012065.5, CCDC181, ANXA2P1, ZFP69B, PDCD10, SGO1P1, RLIMP2,
RP11-244H3.4, LTV1P1, AK2P2, RP11-218C23.1, RP11-341G5.2, AC009303.3, SLC2A3P2, KATNBL1P2, ATP1B1P1, AC023271.1, GAPDHP33, MTND2P29, RP11-77O7.1, RPEP3, RP11-445J14.1, RP4-566D2.1, RP11-255E6.5, HNRNPA1P39, CTB-179I1.3, RPL23AP36, DEFB122, FTH1P3, MYOZ2, HNRNPA3P12, GPR75,
RP11-214J9.1, RP5-1056L3.3, RP1-39G22.4, RP4-635A23.3, CATSPERE, RP11-4K3__A.3, HESX1, RPL7L1P9, RPL23AP17, RP11-203F10.6, AC009237.2, RP11-475E11.2, TADA1, RP11-144C15.2, ZBBX, ZNF2, VPS45, ALMS1P1, RP11-333E13.2, MTND4P11, AC073052.1, DNAJC19P5, PDCL3P4, RP11-545A16.3, RP11-553P9.1
